Organism: Danio rerio
Source: Gene Ontology annotations
Aspect: biological process
Evidence codes: IBA biological aspect of ancestor; IMP mutant phenotype

Genes annotated directly (4):
- astn1 (astrotactin 1): involved in, IBA
- cdh2 (cadherin 2, type 1, N-cadherin (neuronal)): acts upstream of or within, IMP PMID:23325758
- nlgn3a (neuroligin 3a): involved in, IBA
- nlgn3b (neuroligin 3b): involved in, IBA

GO term: neuron cell-cell adhesion
The attachment of a neuron to another cell via adhesion molecules.
Identifier: GO:0007158
Synonyms: neuron adhesion; neuronal cell adhesion
Parent terms: is a cell-cell adhesion
